Halo nevi
Homo sapiens, Enrichr library Rare Diseases AutoRIF ARCHS4 Predictions

Set type: genes associated with a disease
Resource: https://amp.pharm.mssm.edu/geneshot/

Genes (200):
PES1, KIAA2013, AGPAT3, NAGLU, CHPF2, INPPL1, GATAD2A, ZNF865, UBR4, GAK, MYH9, NFE2L1, SRCAP, DHX37, TRAF7, ACTN4, PACSIN2, NFKB2, TRAPPC10, TMEM127, ANXA11, U2AF2, AKT1S1, CMTR1, ERF,
RAB5C, ARHGEF11, BAG6, SBNO2, INF2, NDST1, UBE2Z, CERS2, PRPF19, KDM5C, WDR81, MYO9B, FURIN, CTSZ, FOSL2, CLUH, TRIP12, ACIN1, INCENP, LMNA, CHMP4B, ISY1-RAB43, PTBP1, RAPGEF1, ZFP91,
TRIM28, DLST, MAFG, GCN1, PPIF, P4HB, B4GALT5, TLN1, EIF4G1, IRAK1, MAPKAPK2, TNIP1, HCFC1, RAVER1, APH1A, HDGF, ABCC1, SART1, NACC1, GANAB, ABL1, PHRF1, ABCD1, GALNT2, PRPF8,
TMEM214, CCAR2, AKT1, INTS1, EIF3B, PLEKHM2, SLC39A7, CALR, CARM1, TRIM25, DNM2, MGAT4B, PLCB3, TICAM1, NCOR2, FLNA, PLOD3, FBRS, GNB2, NELFB, PPP6R1, PCNX3, HUWE1, PRRC2A, MGAT1,
ANKRD52, CCDC71, NPLOC4, LONP1, HNRNPUL1, OGFR, KHNYN, CLPTM1, VARS1, USP19, RPTOR, SENP3, RPS6KA4, ATXN2L, AP3D1, ELF4, CLCN7, REXO1, PRKCSH, SUPT6H, TRIP10, MOGS, BLTP2, ANAPC2, LASP1,
TMEM63B, CAPNS1, ZC3H7B, PNPLA6, TNS3, MINK1, ARFGAP1, RAB35, PIM3, CRTAP, TMEM259, SBF1, HNRNPL, UPF1, SEC61A1, NOP9, HDLBP, SNX9, SPSB1, LMNB2, SEC16A, BCL3, ZNF598, NIBAN2, SND1,
ZDHHC5, FLII, NOMO1, SMG5, MAN2B1, DHX38, TBC1D2B, TGOLN2, SCAF1, LRRC59, HMGXB3, PIEZO1, TAOK2, GRN, PI4K2B, GAA, CENPB, SZRD1, XAB2, STRN4, IGF2R, TRRAP, FAM120A, TTYH3, MYBBP1A,
WDR1, NUCB1, ATXN7L3, LAMP1, RAD23B, SDF4, KHSRP, ARHGEF2, SEPTIN9, TMBIM1, DOT1L, HIRA, PKM, POM121, MLEC, RRBP1, DCAF15, SLC4A2, MAZ, KLF16, SURF4, ATP13A3, GRINA, UBE3C, HTT
